Organism: Mus musculus
Source: Alliance of Genome Resources curated wild-type expression
Aspect: anatomical structure
Further genes annotated only to more specific terms: 626

Genes expressed here (40):
- Acan (aggrecan): (TS19, RNA in situ) PMID:25155999
- Atf6 (activating transcription factor 6): (TS23, immunohistochemistry) PMID:26527399; (TS22, immunohistochemistry) PMID:26527399
- Bcl2a1a (B cell leukemia/lymphoma 2 related protein A1a): (TS19, RNA in situ) PMID:8952545
- Bcl2l1 (BCL2-like 1): (TS19, RNA in situ) PMID:8952545
- Bgn (biglycan): (TS23, RNA in situ) PMID:12799472
- Bmp7 (bone morphogenetic protein 7): (TS20, RNA in situ) PMID:7560881; (TS25, RNA in situ) PMID:7560881
- Cd2ap (CD2-associated protein): (TS18, immunohistochemistry) PMID:18177421
- Cdk1 (cyclin dependent kinase 1): (TS22, RNA in situ) PMID:9547506
- Cnmd (chondromodulin): (TS21, RNA in situ) PMID:11680695
- Col27a1 (collagen, type XXVII, alpha 1): (TS22, RNA in situ) PMID:12766169
- Col2a1 (collagen, type II, alpha 1): (TS19, RNA in situ) PMID:25155999; (TS21, immunohistochemistry) PMID:28069589; 2 more
- Csnk2a1 (casein kinase 2, alpha 1 polypeptide): (TS17, RNA in situ) PMID:8184654; (TS17, immunohistochemistry) PMID:8184654
- Csnk2b (casein kinase 2, beta polypeptide): (TS17, RNA in situ) PMID:8184654; (TS17, immunohistochemistry) PMID:8184654
- Dlk1 (delta like non-canonical Notch ligand 1): (TS24, RNA in situ) PMID:30888503
- E2f2 (E2F transcription factor 2): (TS20, RNA in situ) PMID:9376316
- E2f5 (E2F transcription factor 5): (TS21, RNA in situ) PMID:9376316
- Efemp1 (epidermal growth factor-containing fibulin-like extracellular matrix protein 1): (TS19, RNA in situ) PMID:12915309
- Eya1 (EYA transcriptional coactivator and phosphatase 1): (TS19, RNA in situ) PMID:9006082; (TS20, RNA in situ) PMID:9006082
- Fn1 (fibronectin 1): (TS17, immunohistochemistry) PMID:8937746
- Foxl2 (forkhead box L2): (TS24, immunohistochemistry) PMID:26134413; (TS21, immunohistochemistry) PMID:26134413; 1 more
- Grn (granulin): (TS20, immunohistochemistry) PMID:20124436; (TS21, immunohistochemistry) PMID:20124436
- Hr (Hr, lysine demethylase and nuclear receptor corepressor): (TS20, RNA in situ) PMID:10536052; (TS24, RNA in situ) PMID:10536052; 1 more
- Hspg2 (perlecan (heparan sulfate proteoglycan 2)): (TS22, RNA in situ) PMID:10352025; (TS23, RNA in situ) PMID:10352025; 2 more
- Htra1 (HtrA serine peptidase 1): (TS20, immunohistochemistry) PMID:15557215
- Mbtd1 (mbt domain containing 1): (TS19, immunohistochemistry) PMID:21252303; (TS22, immunohistochemistry) PMID:21252303
- Mllt3 (myeloid/lymphoid or mixed-lineage leukemia; translocated to, 3): (TS22, knock-in reporter) PMID:12242306; (TS20, knock-in reporter) PMID:12242306; 2 more
- Nog (noggin): (TS25, knock-in reporter) PMID:17359964; (TS20, knock-in reporter) PMID:17359964
- Plpp3 (phospholipid phosphatase 3): (TS21, knock-in reporter) PMID:19123136
- Rian (RNA imprinted and accumulated in nucleus): (TS23, RNA in situ) PMID:21305344
- Rnaseh2a (ribonuclease H2, large subunit): (TS21, immunohistochemistry) PMID:22579044
- Rnaseh2b (ribonuclease H2, subunit B): (TS21, immunohistochemistry) PMID:22579044
- Rnaseh2c (ribonuclease H2, subunit C): (TS21, immunohistochemistry) PMID:22579044
- Runx1 (runt related transcription factor 1): (TS22, RNA in situ) PMID:7647375; (TS20, RNA in situ) PMID:7647375; 1 more
- Runx2 (runt related transcription factor 2): (TS20, RNA in situ) PMID:12369786; (TS22, RNA in situ) PMID:12369786
- Serpine2 (serine (or cysteine) peptidase inhibitor, clade E, member 2): (TS22, RNA in situ) PMID:8306878
- Sox10 (SRY (sex determining region Y)-box 10): (TS20, knock-in reporter) PMID:11156606
- Sox9 (SRY (sex determining region Y)-box 9): (TS22, RNA in situ) PMID:28069589; (TS21, RNA in situ) PMID:28069589
- Sparc (secreted acidic cysteine rich glycoprotein): (TS24, immunohistochemistry) PMID:40544540; (TS24, RNA in situ) PMID:40544540
- Spp1 (secreted phosphoprotein 1): (TS24, immunohistochemistry) PMID:40544540
- Tgfb1 (transforming growth factor, beta 1): (TS22, RNA in situ) PMID:2015789

Structure: cartilage condensation
Identifier: EMAPA:32731
Parent terms: part of embryo mesenchyme
Child terms with annotated genes: hyoid cartilage condensation (9); pinna cartilage condensation (2); vertebral cartilage condensation (347); limb cartilage condensation (337); chondrocranium cartilage condensation (40); ossicle cartilage condensation (3); pectoral-thoracic cartilage condensation (197); pelvic girdle cartilage condensation (9); Reichert's cartilage condensation (2)
